Organism: Homo sapiens
Source: GeneSigDB
Tissue: Brain
Study organism: Human
Platform: affy_U133Plus2
Source paper: PMID 19244127, Table21

Genes (53):
- MIR21 (microRNA 21)
- PTX3 (pentraxin 3)
- MSN (moesin)
- PYGL (glycogen phosphorylase L)
- CHI3L1 (chitinase 3 like 1)
- MGAT4C (MGAT4 family member C)
- IGFBP3 (insulin like growth factor binding protein 3)
- GABRB3 (gamma-aminobutyric acid type A receptor subunit beta3)
- COL4A1 (collagen type IV alpha 1 chain)
- CD93 (CD93 molecule)
- TAGLN2 (transgelin 2)
- IKBIP (IKBKB interacting protein)
- MCUB (mitochondrial calcium uniporter dominant negative subunit beta)
- ANGPT2 (angiopoietin 2)
- COL5A2 (collagen type V alpha 2 chain)
- LAMB1 (laminin subunit beta 1)
- AC010441.1
- DSCAML1 (DS cell adhesion molecule like 1)
- TNFRSF12A (TNF receptor superfamily member 12A)
- ATP6V1G2 (ATPase H+ transporting V1 subunit G2)
- LDHA (lactate dehydrogenase A)
- COL4A2 (collagen type IV alpha 2 chain)
- ADM (adrenomedullin)
- SOD2 (superoxide dismutase 2)
- PDPN (podoplanin)
- CYTOR (cytoskeleton regulator RNA)
- GABBR1 (gamma-aminobutyric acid type B receptor subunit 1)
- ACTN1 (actinin alpha 1)
- S100A4 (S100 calcium binding protein A4)
- PLAU (plasminogen activator, urokinase)
- REPS2 (RALBP1 associated Eps domain containing 2)
- ANXA2P2 (annexin A2 pseudogene 2)
- GDF15 (growth differentiation factor 15)
- ANXA1 (annexin A1)
- WEE1 (WEE1 G2 checkpoint kinase)
- LAMC1 (laminin subunit gamma 1)
- CLIC1 (CLIC family member 1)
- IGFBP2 (insulin like growth factor binding protein 2)
- HSPA6 (heat shock protein family A (Hsp70) member 6)
- INA (internexin neuronal intermediate filament protein alpha)
- ARPP21 (cAMP regulated phosphoprotein 21)
- EMP3 (epithelial membrane protein 3 (MAM blood group))
- NNMT (nicotinamide N-methyltransferase)
- RUNX1 (RUNX family transcription factor 1)
- SERPINE1 (serpin family E member 1)
- FAM20C (FAM20C golgi associated secretory pathway kinase)
- NAMPTP1 (nicotinamide phosphoribosyltransferase pseudogene 1)
- ESM1 (endothelial cell specific molecule 1)
- FKBP9P1 (FKBP prolyl isomerase 9 pseudogene 1)
- VEGFA (vascular endothelial growth factor A)
- TIMP1 (TIMP metallopeptidase inhibitor 1)
- ANXA2 (annexin A2)
- SHANK2 (SH3 and multiple ankyrin repeat domains 2)

Signature: Brain_Li09_54genes
Table 2. Gene classifiers for differentiation of the O and G main types
